Gene list: PMC10330983-ab-22-0432-Supplementary-Table-8.pdf-47-INTS1 MAFK MAFK
Species: Homo sapiens
Database: Enrichr library Rummagene transcription factors
Study: PMC10330983
Set type: gene sets mined from supplementary tables of open-access papers
Resource: https://rummagene.com/

Genes (25):
- KCNH8 (potassium voltage-gated channel subfamily H member 8)
- DRC9 (dynein regulatory complex subunit 9)
- KCNAB1 (potassium voltage-gated channel subfamily A regulatory beta subunit 1)
- ITPR2 (inositol 1,4,5-trisphosphate receptor type 2)
- JAK2 (Janus kinase 2)
- ITGAE (integrin subunit alpha E)
- KCNN2 (potassium calcium-activated channel subfamily N member 2)
- KIAA1549L (KIAA1549 like)
- JARID2 (jumonji and AT-rich interaction domain containing 2)
- KCNQ1 (potassium voltage-gated channel subfamily Q member 1)
- IQCM (IQ motif containing M)
- IQSEC3 (IQ motif and Sec7 domain ArfGEF 3)
- KHDRBS2 (KH RNA binding domain containing, signal transduction associated 2)
- KCNIP4 (potassium voltage-gated channel interacting protein 4)
- IQGAP3 (IQ motif containing GTPase activating protein 3)
- KCNH5 (potassium voltage-gated channel subfamily H member 5)
- IQSEC2 (IQ motif and Sec7 domain ArfGEF 2)
- KCNK10 (potassium two pore domain channel subfamily K member 10)
- KCND2 (potassium voltage-gated channel subfamily D member 2)
- KDM6A (lysine demethylase 6A)
- KIAA0319L (KIAA0319 like)
- INTS6 (integrator complex subunit 6)
- KAT2B (lysine acetyltransferase 2B)
- ISLR2 (immunoglobulin superfamily containing leucine rich repeat 2)
- ITSN1 (intersectin 1)
